GO term: cAMP response element binding protein binding
Species: Macaca mulatta
Database: Gene Ontology annotations
Description: Binding to a cAMP response element binding protein (a CREB protein).
Identifier: GO:0008140
Synonyms: 3',5' cAMP response element binding protein binding; 3',5'-cAMP response element binding protein binding; adenosine 3',5'-cyclophosphate response element binding protein binding; CREB binding; cyclic AMP response element binding protein binding
Parent terms: is a DNA-binding transcription factor binding
Aspect: molecular function
Evidence codes: IBA biological aspect of ancestor; IEA electronic annotation

Genes annotated directly (3):
- CRTC1 (CREB regulated transcription coactivator 1): enables, IEA; IBA
- CRTC2 (CREB regulated transcription coactivator 2): enables, IBA; IEA
- CRTC3 (CREB regulated transcription coactivator 3): enables, IEA; IBA

Genes annotated directly: enables, IEA (4):
- ATF2 (activating transcription factor 2)
- ATF4 (activating transcription factor 4)
- DDIT3 (DNA damage inducible transcript 3)
- SIK1 (salt inducible kinase 1)
